MITIGLINIDE
Homo sapiens, Probes & Drugs

Targets (5):
- KCNJ10 (potassium inwardly rectifying channel subfamily J member 10): blocker
- KCNJ11 (potassium inwardly rectifying channel subfamily J member 11): blocker; drug target
- RORC (RAR related orphan receptor C): biochemical pActivity 4.45
- PPARG (peroxisome proliferator activated receptor gamma): agonist
- ABCC8 (ATP binding cassette subfamily C member 8): blocker; drug target
